natural killer cell mediated immunity
Homo sapiens, Harmonizome dataset GO Biological Process Annotations 2023

The promotion of an immune response by natural killer cells through direct recognition of target cells or through the release of cytokines. (Gene Ontology, GO_0002228)

Link: http://amigo.geneontology.org/amigo/term/GO_0002228
Set type: biological process
Association: gene-biological process associations from curated gene annotations
Measurement: association by literature curation

Genes (23):
- ARL8B (ARF like GTPase 8B)
- CD2 (CD2 molecule)
- CEBPG (CCAAT enhancer binding protein gamma)
- CLEC2A (C-type lectin domain family 2 member A)
- FCGR3A (Fc gamma receptor IIIa)
- GZMB (granzyme B)
- KIF5B (kinesin family member 5B)
- KIR3DL1 (killer cell immunoglobulin like receptor, three Ig domains and long cytoplasmic tail 1)
- KLRC2 (killer cell lectin like receptor C2)
- KLRD1 (killer cell lectin like receptor D1)
- KLRK1 (killer cell lectin like receptor K1)
- LYST (lysosomal trafficking regulator)
- MICA (MHC class I polypeptide-related sequence A)
- NKG7 (natural killer cell granule protein 7)
- PLEKHM2 (pleckstrin homology and RUN domain containing M2)
- RAET1E (retinoic acid early transcript 1E)
- RAET1G (retinoic acid early transcript 1G)
- SLAMF7 (SLAM family member 7)
- TUBB2A (tubulin beta 2A class IIa)
- TUBB4B (tubulin beta 4B class IVb)
- ULBP1 (UL16 binding protein 1)
- ULBP2 (UL16 binding protein 2)
- ULBP3 (UL16 binding protein 3)
